Organism: Homo sapiens
Source: Harmonizome
Statements describing functions of genes distilled from biomedical publications

xpo5: MIR29A, MIR34B, MIR423, XPO5
  exportin 5. This gene encodes a member of the karyopherin family that is required for the transport of small RNAs and double-stranded RNA-binding proteins from the nucleus to the cytoplasm. The encoded protein translocates cargo through the nuclear pore complex in a RanGTP-dependent process. [provided by RefSeq, Aug 2011] (NCBI Entrez Gene Database, 57510)
condensationdecondensation: MCPH1, SET
stk17a: STK17A, TP53
  serine/threonine kinase 17a. This gene is a member of the DAP kinase-related apoptosis-inducing protein kinase family and encodes an autophosphorylated nuclear protein with a protein kinase domain. The protein has apoptosis-inducing activity. [provided by RefSeq, Jul 2008] (NCBI Entrez Gene Database, 9263)
tssk2: TSSK1B, TSSK2
  testis-specific serine kinase 2. TSSK2 belongs to a family of serine/threonine kinases highly expressed in testis (Hao et al., 2004 [PubMed 15044604]).[supplied by OMIM, Mar 2008] (NCBI Entrez Gene Database, 23617)
xpckd: NOX1, XPC
nupr1: AURKA, ERBB2, MSL1, NUPR1
  nuclear protein, transcriptional regulator, 1.  (NCBI Entrez Gene Database, 26471)
xenin: COPA, GHRL
cyp2e15b: CYP2E1, GSTM1, XRCC1
acap1: ACAP1, ARAP2
  ArfGAP with coiled-coil, ankyrin repeat and PH domains 1.  (NCBI Entrez Gene Database, 9744)
entpd1: ENPP1, ENTPD1
  ectonucleoside triphosphate diphosphohydrolase 1.  (NCBI Entrez Gene Database, 953)
cfhrs800292: CFB, CFH
b3galnt2: B3GALNT2, POMK
  beta-1,3-N-acetylgalactosaminyltransferase 2. This gene encodes a member of the glycosyltransferase 31 family. The encoded protein synthesizes GalNAc:beta-1,3GlcNAc, a novel carbohydrate structure, on N- and O-glycans. Alternatively spliced transcript variants that encode different isoforms have been described. [provided by RefSeq, Mar 2013] (NCBI Entrez Gene Database, 148789)
pill: AMH, BRCA1, BRCA2
rad51l3: RAD51, RAD51D, RAD52, RAD54L
mettl20: ETFB, ETFBKMT
  methyltransferase like 20.  (NCBI Entrez Gene Database, 254013)
ifnindependent: IFNG, NFKB1, SSB, STAT1, STAT2, TLR7
tuber: RPS6, SLC7A5, TSC1, TSC2
  A short fleshy usually underground stem bearing minute scale leaves each of which bears a bud in its axil and is potentially able to produce a new plant. (BRENDA Tissue and Enzyme Source Ontology, BTO_0001400)
epsti1: EPSTI1, KLF8
  epithelial stromal interaction 1 (breast).  (NCBI Entrez Gene Database, 94240)
gw4064: ATP8B1, NR1H4
pul35: DYNLT1, DYNLT3
amelogenin: AMELX, HSPA5, LAMP1, MMP20
parotitis: MMP2, MMP9, SPINK1
  A parotid disease characterized by the inflammation of one or both parotid glands. (Human Disease Ontology, DOID_10301)
dnajc9: ANXA7, DNAJC9, MSS51, PPP3CB
  DnaJ (Hsp40) homolog, subfamily C, member 9.  (NCBI Entrez Gene Database, 23234)
mbd6: MBD5, MBD6, POU5F1
  methyl-CpG binding domain protein 6.  (NCBI Entrez Gene Database, 114785)
hkdc1: BACE2, HKDC1
  hexokinase domain containing 1.  (NCBI Entrez Gene Database, 80201)
hs683: MAPK1, MAPK14, MAPK3, MAPK8
caprin1: CAPRIN1, FMR1, HMGA1, MIR16-1, MIR223
  cell cycle associated protein 1.  (NCBI Entrez Gene Database, 4076)
pdlim4: CAPG, FST, NKX2-2, PDLIM4, S100A4
  PDZ and LIM domain 4. This gene encodes a protein which may be involved in bone development. Mutations in this gene are associated with susceptibility to osteoporosis. [provided by RefSeq, Nov 2009] (NCBI Entrez Gene Database, 8572)
tympanosclerosis: BMP2, TLR4, TNF
xtag: EGFR, KRAS

Collection: GeneRIF Biological Term Annotations
